# cellular response to iron(II) ion

Organism: Arabidopsis thaliana
Source: Gene Ontology annotations
Aspect: biological process
Evidence codes: IGI genetic interaction

Any process that results in a change in state or activity of a cell (in terms of movement, secretion, enzyme production, gene expression, etc.) as a result of an iron(II) ion stimulus.

Genes annotated directly (1):
- AT1G18910 (zinc ion binding protein): involved in, IGI with AT1G74770 PMID:37393944

Identifier: GO:0071282
Synonyms: cellular response to iron(II)
Parent terms: is a response to iron(II) ion; is a cellular response to iron ion
